positive regulation of protein localization to endosome
Homo sapiens, miEAA, miRPathDB GO Biological process mature

microRNAs (3):
- hsa-miR-202-3p
- hsa-miR-200b-3p
- hsa-miR-200c-3p
